# Nanomaterial induced apoptosis

Organism: Homo sapiens
Source: Harmonizome dataset WikiPathways Pathways 2024
Set type: pathway
Association: protein-pathway associations from curated pathways
Measurement: association by literature curation

Genes (20):
AIFM1, APAF1, BAK1, BAX, BCL2, BID, CASP3, CASP6, CASP7, CASP8, CASP9, CFLAR, CYCS, DIABLO, ENDOG, FADD, FAS, FASLG, HTRA2, PRF1

Link: https://www.wikipathways.org/pathways/WP2507.html
